Organism: Homo sapiens
Source: ChEA3 tissue library, other lower GI
Content: genes co-expressed with the factor in samples of this tissue

Co-expressed genes (300):
RP11-474D14.2 MTMR7 ZNF230 ZNF420 TRAPPC13 TAS2R20 EXOC8 RCHY1 CCNT2 CBR4 TUBE1 ZNF823 AC079753.4 VAMP4 NAE1 ZNF441 TRMT13 ALG6 FAM76B TIGD7 TBC1D15 BIRC2 ERI1 DNAJB14 EMC2
ZNF107 FBXO33 KLHDC1 TRNT1 ZNF443 MYSM1 TSNAX AACSP1 ZBTB11 IGIP CTC-493P15.2 ZBTB6 ZBTB26 ZNF41 MIER1 ATG4C TGDS RBM45 MFSD8 MINDY3 PP2D1 CARNMT1 FPGT ZNF624 WDR44
ZNF17 PDE6C CALM2P2 ORC2 ZNF852 TAS2R14 RBM7 PAQR3 ELOCP19 MAP3K2 NUDT13 CHUK RP11-192M23.1 DDX6 RANBP6 ZNRF2 ERGIC2 FGFR1OP2 ZHX1 FNBP1L RP11-488L18.4 LYSMD3 BROX POGLUT1 SIRT1
TRMT1L BTBD10 TRAPPC6B RP11-536L3.4 UHMK1 UBE2W RNF139 ZNF180 TLCD4-RWDD3 ZBTB1 LARP4 EFCAB7 GTF2A1 C4orf33 RCOR3 MBLAC2 GTF2H2C_2 CHIC1 FAM114A2 ZNF182 RMP64 ZBTB33 KRABD5 STXBP3 AC069282.6
LAMTOR3 FHIP2A TMEM167A RP11-526D8.11 CBFB RP3-382I10.7 SLC35A5 MICU2 SLC35A1 CRYZP1 TRIQK SNX16 ZMYM1 TSSK4 TAF1A NUFIP2 SMC6 NAPG RBAK NXT2 MAP4K5 MANEA CEPT1 STAM2 MBTD1
CCNJ ANGEL2 PCMTD1 PEX3 EXOC5 PRPF39 MAP4K3 ZNF326 YOD1 ZNF721 FBXO3 TBC1D23 RP3-468K18.6 ZNF181 ZNF780B TAF5 CRBN DCAF17 RNFT1 NOXRED1 TMX3 LIG4 SCOC ZNF33A ZNF670
FASTKD1 GULP1 ZNF25 CH17-258A22.4 IKZF5 ZBED8 MOSPD2 ARFIP1 YTHDC2 SNX14 SEPTIN14 CAPN7 APPL1 RP13-210D15.8 CTD-2623N2.3 USPL1 CHORDC1 POLI CCNYL2 RASA2 RNF138 ZNF24 JMY AC008746.5 YIPF6
DCUN1D1 ZFP69 UBN2 ZNF781 FMR1 FBXL3 ORMDL1 ARL6 TAS2R6P RNF146 UBA5 SLC25A36 GABPA CCDC117 NRBF2P5 MTX3 TVP23B VN1R83P MIS12 CTD-2062F14.2 EIF4EP1 AC007000.10 ZFYVE16 SHLD2 DIMT1
SPDYA PPP2R5E BCAS2 ZNF654 CCDC82 ATG5 ZXDB RP11-835E18.4 CERT1 LTN1 TRUB1 SOCS4 ADAM10 ZNF184 AC008914.1 ZFAND6 PHF11 FASTKD3 IMPG1 CPNE3 KLHL28 LRRC40 FBXO11 SUV39H2 ALG10B
ATAD1 WDR35 G2E3 DYNC2LI1 FAR1 PPM1A EPS15 KLHL7 CATSPERE BLZF1 ZMYM6 CUL5 ZNF75D KRR1P1 TTC14 CEP44 RP4-800G7.3 PPP4R1L RPE ZFP28 PAIP1P1 GNPDA2 MTRF1 TBK1 ABHD13
MOB1B RP11-110I1.5 CLK4 CLK1 KATNBL1 RAB18 BNIP2 FAM199X GOLT1B ZDHHC17 PPP1CB TMEM184C HDHD2 BCLAF1 LONRF1 NPIPB9 METTL4 FAM8A1 CCNC ETAA1 AC005517.3 IMPACT SLC30A6 UBE2D3 PPP6C
PRMT3 TRIM23 ZNF770 DPY19L1P1 PAN3 GLMN USP45 RORA LRRC70 ELMOD2 GOPC RAB28 ZMYM5 PURB MFN1 ZNF595 MIER3 OTUD6B UBE2K FCF1P2 HAUS6 MFAP3 ZNF680 KLHL9 AGL

Transcription factor: ZNF350 (zinc finger protein 350)
